response to mycotoxin (GO:0010046)
Rattus norvegicus, miEAA, GO Annotations indirect mature

microRNAs (7):
rno-miR-140-5p rno-miR-93-5p rno-miR-34a-5p rno-miR-138-5p rno-miR-29a-3p rno-miR-9a-5p rno-miR-200a-3p
